Segawa syndrome pathway
Rattus norvegicus, Rat Genome Database Pathway Ontology annotations

A movement disorder caused by defects in the tyrosine hydroxylase enzyme that converts tyrosine to L-DOPA, the precursor of dopamine in the dopamine biosynthetic pathway of the other two catecholamines downstream of it, norepinephrine and epinephrine.

Identifier: PW:0001612
Parent terms: is a movement disorder pathway
Evidence codes: ISO sequence orthology

Genes annotated directly: ISO from SMPDB (8):
Akr1b1, Cbr1, Dhfr, Gch1, Gchfr, Pts, Qdpr, Spr
